Gene set: Mucocutaneous Lymph Node Syndrome
Species: Homo sapiens
Database: Enrichr library DisGeNET
Set type: genes associated with a disease
Resource: https://www.disgenet.org

Genes (155):
ABCC11 ABCC4 ABCC8 ACE AD12 ADM AGTR1 ALB ANGPT1 ANGPT2 ATP5MF ATP5MF-PTCD1 BLK BUD31 CASP3 CCL17 CCL2 CCL3L1 CCL4 CCL4L1 CCL4L2 CCR2 CCR3 CCR5 CD14
CD209 CD40 CD40LG CD84 CENPU CLEC7A COPB2 CRP CSF3 CTLA4 CXCL8 CYP2E1 EBF2 FBLIM1 FCGR2A FCGR2B FCGR2C FCGR3B FLT1 FOXP3 GATA3 GLB1 GOPC GRIN3A GZMB
HGF HIF1A HLA-A HLA-B HLA-C HLA-DPB1 HLA-DRB1 HLA-E HLA-G HMGB1 HMOX1 HP HSPA14 HSPD1 IFNG IL10 IL17A IL18 IL1B IL1RAP IL2 IL23A IL2RA IL4 IL6
INSR IRF8 ISG20 ITPKC JAG1 KCNN2 KDR LDLRAD3 LINC01194 LTA MBL2 MDGA1 MED30 MESP2 MET MIA MIA-RAB4B MIF MIR145 MIR155 MIR200C MIR21 MIR31 MIR371A MMP11
MMP12 MMP13 MMP2 MMP3 MMP9 MPO MYO5B NEBL NOS2 OR10A4 ORAI1 PDE2A PECAM1 PELI1 PLA2G7 PLCB1 PLCB4 PREX1 PRF1 PTX3 RBM45 RETN S100A12 S100A8 S100A9
SAG SERPINE1 SETBP1 SGCD SLC11A1 SLC35F5 SMAD1 SMAD3 SP140 ST6GAL1 STAT1 SULT1A1 TAC1 TECRL TFRC TGFB1 TGFBR2 TIMP1 TIMP2 TLR2 TNF TNFRSF1A TRBV20OR9-2 TRBV6-5 TRIP10
VCAM1 VEGFA VEGFD VPS51 ZNF618
